Organism: Caenorhabditis elegans
Source: Alliance of Genome Resources curated wild-type expression

Genes expressed here (3):
- egl-18 (Putative transcription factor egl-18): (Nematoda Life Stage, in situ reporter) PMID:11532911
- elt-6 (Transcription factor elt-6): (Nematoda Life Stage, in situ reporter) PMID:11532911
- ten-1 (EGF-like domain-containing protein;Teneurin-1;Tox-GHH domain-containing protein): (Nematoda Life Stage, in situ reporter) PMID:15936327

Structure: ABpraaaaap
embryonic cell
Identifier: WBbt:0006176
Parent terms: is a embryonic cell
